Organism: Homo sapiens
Source: KEA3, GTEx.coexp library
Content: genes co-expressed with the kinase across GTEx samples

Co-expressed genes (300):
AKAP5, GNB1, SCAMP5, CTXN1, DLGAP3, DCTN1-AS1, TMEM132B, TSPAN7, FRMPD4, ZMAT4, RAB6B, SYT5, LRRC7, GAP43, LMTK3, LINC01122, PHF24, DLG4, CELF2-DT, SERP2, ABR, CSMD1, KCNF1, EPB41L1, GPR45,
LRRTM4, NSG2, UCHL1, CHST10, ATP6V1H, NRG3, RUNDC3A, RIMKLA, ARF3, STK32C, CDIP1, CDH9, FAM120A2P, GRIN1, CACNA1E, IDS, TMEM271, C1orf216, KCNK4, PACSIN1, PSD, NYAP1, TAGLN3, FDX2, PPP2R2C,
RIMS4, LINC02282, ARHGEF4, BAIAP2-DT, MAP3K10, GAD1, GABRA4, PCDHGC5, FXYD7, CABP1, CYP46A1, FBXL16, CAMKK1, GRIA2, DLGAP2, HSD11B1L, ARNT2, SVOP, HTR1E, RAPGEF4-AS1, NRSN1, MAP2, ATL1, PPP3CA, TMEM132D,
HECW1, SH2D5, CDH4, B4GAT1, WNT10B, LRRTM1, KIF3C, CACNG3, DPP10, EPHX4, GNG3, LIN28B-AS1, CALM3, BRINP2, PTPRN2, LINC02389, NECAB1, AK5, CDH8, BRSK1, CA11, LINC01793, PPP4R4, PCDH8, LRRC4B,
GRIA3, TMEM59L, CHRM1, DCX, SLC1A2, FAIM2, SOWAHA, CASKIN1, NCDN, SYN2, BTRC, VSTM2A-OT1, GAD2, PNMA2, KCNIP4, CRACDL, PTPRD-DT, CSRNP3, SULT4A1, ZNF365, CEND1, MAGEE1, GABRA5, SOX1-OT, BEX5,
FRRS1L, LZTS1, FOXG1, CGREF1, THY1, ANKS1B, CDK5, NGEF, PLPPR4, GLRB, LANCL2, FBLL1, MAPK10, CFAP20DC-AS1, RTN3, RPRML, KBTBD11, SNPH, LRRTM2, NETO1, APBA1, CTNNA2, KIF5A, RIMS3, PRMT8,
SEPTIN5, ATRNL1, KCTD16, ADGRB1, ASPNAT, SORCS3, TMEM130, MGAT5B, GABRA3, HPCAL4, NSF, CREG2, PPP2R2B, STOML1, DACH2, PLPPR5, MYT1L, ATCAY, CNTNAP2, FBXO41, ACTR3B, FKBP1B, MMP17, C4orf50, ARHGEF9,
DPF1, CIT, ANKRD34C-AS1, CHST1, KCNAB2, RGS7, PTPRT, CTXN2, SERPINI1, ELFN2, C1QTNF4, CPLX1, WASF1, ADGRA1, KIRREL3, PRKCB, ITPKA, PNMA8A, AJAP1, SHISA9, TSPYL1, BEX2, TMEM121, SLC25A23, GABRG2,
SLC32A1, KCNIP1, MORN4, CELF5, KCNV1, SYN1, CSMD3, YJEFN3, PREPL, LINC01616, PRKAR1B, NIM1K, STMN3, HCN2, LINC01494, CHN1, ASTN1, EFNB3, KIAA1549L, SHISA7, GABRB3, CCDC106, C11orf87, VSTM2A, PPP3R1,
SEPTIN3, ELMOD1, MAP7D2, SNTG1, SMIM45, PPP1R16B, PDZD4, PNMA8B, NOVA2, KCNH3, LYRM9, HAR1B, CLEC2L, KIAA0319, CACNG8, CNNM1, NRGN, COL26A1, ABI2, NRSN2, PIANP, DLG2, LRRC4C, PPFIA2, GDAP1L1,
AGBL4, GRIN2B, KCNQ3, LINGO1, KCNJ4, C2orf80, LGI1, JPH4, SNX32, ADGRB2, RAB3A, ABHD8, USP11, CDK5R2, RNF208, THRA, LRRTM3, PRKCG, MAP1A, CHRNB2, LRTM2, CDK5R1, NECAB2, ST8SIA3, JAKMIP1,
CAMK2A, NCS1, BRINP1, BTBD9, GNAO1, MIR124-2HG, SLC4A10, SPRYD3, FAM81A, FAM171B, PLPPR3, KIF1A, GRM7, SP9, GABRA2, SCN3B, SLITRK5, PRRT3, AP1S1, JPH3, NUDCD3, FAM171A2, MCF2L2, CAMKV, ICAM5

Kinase: CAMK1G (calcium/calmodulin dependent protein kinase IG)
